Organism: Mus musculus
Source: miEAA, GO Annotations indirect mature

microRNAs (2):
mmu-miR-15a-5p, mmu-miR-425-5p

microRNA set: regulation of mitotic cytokinesis (GO:1902412)
